Organism: Danio rerio
Source: Alliance of Genome Resources curated wild-type expression
Aspect: zebrafish anatomy

Genes expressed here (14):
- dlx3b (distal-less homeobox 3b): (Segmentation:5-9 somites, RNA in situ) PMID:24095732; (Segmentation:5-9 somites, RNA in situ) PMID:23078916; 5 more
- eya1 (EYA transcriptional coactivator and phosphatase 1): (Segmentation:5-9 somites, RNA in situ) PMID:24089471
- foxi1 (forkhead box i1): (Segmentation:1-4 somites, RNA in situ) PMID:25044691; (Gastrula:Bud, RNA in situ) PMID:23078916; 1 more
- gata3 (GATA binding protein 3): (Gastrula:Bud, RNA in situ) PMID:23078916; (Segmentation:1-4 somites, RNA in situ) PMID:25044691; 1 more
- itga5 (integrin subunit alpha 5): (Segmentation:1-4 somites, RNA in situ) PMID:25810090; (Segmentation:5-9 somites, RNA in situ) PMID:25810090
- pax2a (paired box 2a): (Segmentation:1-4 somites, RNA in situ) PMID:18572157
- pax6b (paired box 6b): (Segmentation:1-4 somites, RNA in situ) PMID:23906067; (Gastrula:Bud, RNA in situ) PMID:23906067
- pax8 (paired box 8): (Segmentation:1-4 somites, RNA in situ) PMID:18572157
- pitx3 (paired-like homeodomain 3): (Pharyngula:Prim-5, RNA in situ) PMID:23906067
- pnocb (prepronociceptin b): (Segmentation:1-4 somites, RNA in situ) PMID:23906067; (Gastrula:Bud, RNA in situ) PMID:23906067
- six1b (SIX homeobox 1b): (Segmentation:20-25 somites, RNA in situ) PMID:19797250
- six4b (SIX homeobox 4b): (Segmentation:5-9 somites, RNA in situ) PMID:24089471; (Segmentation:1-4 somites, RNA in situ) PMID:25044691
- tfap2a (transcription factor AP-2 alpha): (Gastrula:Bud, RNA in situ) PMID:23078916
- tfap2c (transcription factor AP-2 gamma (activating enhancer binding protein 2 gamma)): (Gastrula:Bud, RNA in situ) PMID:23078916; (Segmentation:10-13 somites, RNA in situ) PMID:23078916

Further genes annotated to more specific terms (8):
- dlx4b (distal-less homeobox 4b)
- ebf2 (EBF transcription factor 2)
- fgf24 (fibroblast growth factor 24)
- insm1b (INSM transcriptional repressor 1b)
- irf6 (interferon regulatory factor 6)
- phox2a (paired like homeobox 2A)
- plxna2 (plexin A2)
- sox3 (SRY-box transcription factor 3)

Structure: neurogenic field
Portion of tissue fated to develop into neurogenic placode.
Identifier: ZFA:0007059
Synonyms: neurogenic fields
Parent terms: is a anatomical entity; is a portion of tissue
Child terms with annotated genes: dorsolateral field (1); epibranchial field (6); olfactory field (8)
